Gene list: regulation of hepatocyte proliferation
Species: Homo sapiens
Database: Harmonizome dataset GO Biological Process Annotations
Description: Any process that modulates the frequency, rate or extent of hepatocyte proliferation. (Gene Ontology, GO_2000345)
Link: http://amigo.geneontology.org/amigo/term/GO:2000345
Set type: biological process
Association: gene-biological process associations from curated gene annotations
Measurement: association by literature curation

Genes (8):
CPB2 FBXW7 HPN IFNG LIMS2 MED1 TNFAIP3 XBP1
